Organism: Homo sapiens
Source: MSigDB 2026.2.Hs, KEGG MEDICUS pathways

Members (5):
- GHRL (ghrelin and obestatin prepropeptide)
- GHSR (growth hormone secretagogue receptor)
- GNA11 (G protein subunit alpha 11)
- GNAQ (G protein subunit alpha q)
- MRAP2 (melanocortin 2 receptor accessory protein 2)

Gene set: KEGG_MEDICUS_REFERENCE_GHRL_GHSR_SIGNALING
Pathway Definition from KEGG: GHRL -> (GHSR,MRAP2) -> (GNA11,GNAQ). GHRL-GHSR signaling. Pathway ID: N01782. Pathway type: Reference. Pathway class: nt06324 GHRH-GH-IGF signaling.
Exact source: N01782
